arylamine N-acetyltransferase activity
Gallus gallus, Gene Ontology annotations

Catalysis of the reaction: acetyl-CoA + an arylamine = CoA + an N-acetylarylamine.

Identifier: GO:0004060
Parent terms: is a N-acetyltransferase activity
Aspect: molecular function
Evidence codes: IBA biological aspect of ancestor; IEA electronic annotation; ISS sequence or structural similarity

Genes annotated directly (4):
- PNAT3 (PNAT3 N-acetyltransferase, pineal gland isozyme NAT-3): enables, IEA; ISS; IBA
- LNAT (N-acetyltransferase, liver isozyme): enables, IEA; IBA
- PNAT10 (N-acetyltransferase, pineal gland isozyme NAT-10): enables, IEA; IBA
- AANAT (aralkylamine N-acetyltransferase): enables, IEA
